FGF1
Homo sapiens, Harmonizome dataset Pathway Commons Protein-Protein Interactions

fibroblast growth factor 1 (acidic). The protein encoded by this gene is a member of the fibroblast growth factor (FGF) family. FGF family members possess broad mitogenic and cell survival activities, and are involved in a variety of biological processes, including embryonic development, cell growth, morphogenesis, tissue repair, tumor growth and invasion. This protein functions as a modifier of endothelial cell migration and proliferation, as well as an angiogenic factor. It acts as a mitogen for a variety of mesoderm- and neuroectoderm-derived cells in vitro, thus is thought to be involved in organogenesis. Multiple alternatively spliced variants encoding different isoforms have been described. [provided by RefSeq, Jan 2009] (NCBI Entrez Gene Database, 2246)

Link: http://www.ncbi.nlm.nih.gov/gene/2246
Set type: interacting protein
Association: protein-protein associations from low-throughput or high-throughput protein-protein interaction data
Measurement: association by data aggregation

Genes (160):
LRRFIP1, KDR, CD19, GNB2, NRP1, WASF3, KLRC2, CD3G, PIK3CG, PDGFB, FGFR1OP2, IGHG2, TRIM24, KLB, HSPA9, MYO18A, CRKL, GNG4, GNG3, KLRD1, RPS2, FRS2, SH2D2A, EREG, GNB5,
NCKAP1, SRPK1, PDGFRB, PIK3CA, S100A13, PIK3R1, MAPK1, NRG4, GNG12, WASF2, ABI1, TXK, KITLG, GNG13, ITK, PDGFA, VAV1, TREM2, FCGR2A, CPSF6, CSNK2A1, FRS3, LCK, SYK, MAPK3,
B2M, ERBB2, FGFR3, GNG11, FGFR1, VEGFA, CUX1, PIK3CD, GAB2, LAT2, SOS1, RAC1, CD86, IGLC1, SRC, HLA-E, IGLC2, AKT2, PLCG1, FCGR1A, NRG2, HRAS, GNB1, KLRK1, GNG2,
GNB3, IGKC, PIK3CB, PIP5K1C, PIP5K1A, TEC, CRK, IRS2, KL, GRAP2, IGLC6, BAIAP2, KIT, NRG3, CSNK2B, GAB1, WASF1, RHOA, KRAS, FGF19, GNG10, GRB2, CD28, NRG1, ERBB4,
UBC, PIK3R5, CD247, PIP5K1B, CEP43, PDGFRA, IGKV1-5, SHC1, PIK3R6, FCGR3A, AXL, GNG8, PLCG2, FYN, GNG7, VAV3, AKT1, HBEGF, EGF, TYROBP, VAV2, TRAT1, PIK3R2, PDPK1, FIBP,
ABI2, IGLC3, IGHG4, HSP90AA1, BCR, IRS1, GNG5, BRK1, AKT3, GNB4, SYT1, ERBB3, PTPN11, LAT, EGFR, FGFR4, LCP2, BTK, ZMYM2, FGFBP1, FGFR2, GNGT2, NRAS, CDC37, BTC,
PIK3AP1, IGKV4-1, CSNK2A2, CNTRL, CYFIP2, IGHG1, IGHG3, PIK3R3, CD80, GNGT1
